# IMR-32_cell

Organism: Homo sapiens
Source: Enrichr library Jensen TISSUES
Set type: genes or proteins expressed in a tissue or cell type
Resource: http://tissues.jensenlab.org/

Genes (10):
- CSTF3 (cleavage stimulation factor subunit 3)
- NUMBL (NUMB like endocytic adaptor protein)
- RETREG3 (reticulophagy regulator family member 3)
- CNTN6 (contactin 6)
- DDX1 (DEAD-box helicase 1)
- NGF (nerve growth factor)
- TP53 (tumor protein p53)
- CD177 (CD177 molecule)
- RPS27L (ribosomal protein S27 like)
- CHRNA4 (cholinergic receptor nicotinic alpha 4 subunit)
